Organism: Caenorhabditis elegans
Source: Gene Ontology annotations
Aspect: biological process
Evidence codes: IMP mutant phenotype; NAS non-traceable author statement

Genes annotated directly (2):
- cdk-5 (Cyclin-dependent-like kinase 5): involved in, NAS PMID:20510931
- cdka-1 (Cyclin-dependent kinase 5 activator 1): involved in, NAS PMID:20510931

Shown not to apply (1):
- cdk-5 : involved in, IMP PMID:22699897

Complexes and other annotated entities (1):
- Cyclin-dependent protein kinase 5 holoenzyme complex: involved in, NAS PMID:20510931

Further genes annotated to more specific terms (6):
syd-2, sam-4, arl-8, casy-1, cni-1, mec-15

GO term: regulation of synaptic vesicle transport
Any process that modulates the frequency, rate or extent of synaptic vesicle transport.
Identifier: GO:1902803
Parent terms: is a regulation of cellular process; is a regulation of transport
Regulates: regulates synaptic vesicle transport
Child terms with annotated genes: negative regulation of synaptic vesicle transport (1); positive regulation of synaptic vesicle transport (4); regulation of anterograde synaptic vesicle transport (4)
